Transcription factor: Hdac3 (histone deacetylase 3)
Species: Mus musculus
Database: TransmiR v3, literature

Repressed microRNAs (8):
- mmu-mir-10a: PMID 27292126
- mmu-mir-17: lung fibroblasts, ChIP; PMID 33143661
- mmu-mir-18a: lung fibroblasts, ChIP; PMID 33143661
- mmu-mir-19a: lung fibroblasts, ChIP; PMID 33143661
- mmu-mir-19b: lung fibroblasts, ChIP; PMID 33143661
- mmu-mir-20a: lung fibroblasts, ChIP; PMID 33143661
- mmu-mir-494: Primary cardiomyocytes, Luciferase reporter assay; PMID 33982231
- mmu-mir-92: lung fibroblasts, ChIP; PMID 33143661
